DEVELOPMENTAL DELAY WITH OR WITHOUT INTELLECTUAL IMPAIRMENT OR BEHAVIORAL ABNORMALITIES
Homo sapiens, Rat Genome Database disease ontology annotations

This disease is an autosomal dominant disorder with a nonspecific phenotype of developmental delay with other possible features.

Identifier: DOID:9005813
Synonyms: DDIB; TAOK1-RELATED CONDITION
Parent terms: is a intellectual disability; is a Developmental Disabilities
Evidence codes: IAGP association of genotype and phenotype

Genes annotated directly (2):
- MEIS2 (Meis homeobox 2): IAGP PMID:30291340
- TAOK1 (TAO kinase 1): IAGP from ClinVar; IAGP from OMIM; IAGP from ClinVar PMID:25741868; 2 more
